Gene list: Esophageal varices
Species: Homo sapiens
Database: Enrichr library Rare Diseases GeneRIF Gene Lists
Set type: genes associated with a disease
Resource: https://www.ncbi.nlm.nih.gov/gene/about-generif

Genes (31):
- ADRB2 (adrenoceptor beta 2)
- LIPA (lipase A, lysosomal acid type)
- AGT (angiotensinogen)
- NPPB (natriuretic peptide B)
- IFNL3 (interferon lambda 3)
- AGTR1 (angiotensin II receptor type 1)
- HMOX1 (heme oxygenase 1)
- LCN2 (lipocalin 2)
- IL31 (interleukin 31)
- STAT3 (signal transducer and activator of transcription 3)
- F5 (coagulation factor V)
- SERPINA1 (serpin family A member 1)
- TNF (tumor necrosis factor)
- NPPC (natriuretic peptide C)
- SST (somatostatin)
- CD163 (CD163 molecule)
- ITPA (inosine triphosphatase)
- IL6 (interleukin 6)
- NOS3 (nitric oxide synthase 3)
- MTHFR (methylenetetrahydrofolate reductase)
- ALB (albumin)
- ACE (angiotensin I converting enzyme)
- CFTR (CF transmembrane conductance regulator)
- HBA1 (hemoglobin subunit alpha 1)
- EDN1 (endothelin 1)
- F2 (coagulation factor II, thrombin)
- VEGFA (vascular endothelial growth factor A)
- CCN2 (cellular communication network factor 2)
- TGFB1 (transforming growth factor beta 1)
- BLVRA (biliverdin reductase A)
- GLS (glutaminase)
